Organism: Homo sapiens
Source: miEAA, NPInter mature

microRNAs (19):
hsa-miR-125b-1-3p, hsa-miR-128-3p, hsa-miR-130a-3p, hsa-miR-1323, hsa-miR-193b-3p, hsa-miR-199a-5p, hsa-miR-199b-5p, hsa-miR-23a-3p, hsa-miR-23b-3p, hsa-miR-24-2-5p, hsa-miR-302a-3p, hsa-miR-302d-3p, hsa-miR-373-3p, hsa-miR-4264, hsa-miR-4329, hsa-miR-629-3p, hsa-miR-668-3p, hsa-miR-744-3p, hsa-miR-9-3p

microRNA set: COQ9
